Organism: Caenorhabditis elegans
Source: WormEnrichr library Phenotypes WormBase 2018
Set type: genes associated with a phenotype

Genes (119):
trp-2 acr-19 T10A3.5 unc-2 sup-9 mod-1 T19C4.t1 dnc-1 acr-15 ins-18 gpa-7 K11G12.9 bas-1 flp-28 unc-29 snf-9 pdl-1 egas-3 gpa-4 T10A3.2 flp-17 unc-118 del-1 nlp-18 flp-10
acr-6 ZK1010.t1 C27H5.10 acr-9 gpa-11 acr-10 daf-7 nlp-17 ser-4 flp-11 nlp-8 tom-1 cat-4 nlp-2 egl-30 flp-33 trpl-5 gpa-10 gpa-13 snf-2 snf-7 dpy-20 del-9 acr-3 acr-18
ser-7 M01A10.7 delm-2 nlp-15 nlp-12 E02H1.1 gpa-15 egl-2 basl-1 C15C8.8 syg-1 T19C4.19 ins-16 ser-5 dat-1 21ur-14233 ZK1290.18 acd-2 flp-19 gpa-8 del-7 gpa-14 snf-4 C02D4.9 sem-4
flp-6 lov-1 egl-44 acr-21 C15C8.6 nlp-20 flp-9 snf-1 unc-105 ocrl-1 egas-2 W07E11.1 tph-1 acr-11 T19C4.17 T19C4.12 delm-1 ins-2 gpa-16 daf-5 egl-36 ocr-3 ser-6 ser-2 flp-18
eat-16 nlp-14 gon-2 unc-10 del-4 flp-16 gpa-1 egl-9 tdc-1 T19A6.1 C27H5.9 T01B6.1 ser-1 gar-2 ins-3 acr-2 gpa-3 flp-3 egl-40

Gene set: forward locomotion increased WBPhenotype:0002346
